Organism: Mus musculus
Source: Alliance of Genome Resources disease annotations
Evidence codes: IEA electronic annotation; TAS traceable author statement

Associated genes (1):
- Fgf14 (fibroblast growth factor 14): implicated, TAS (Fgf14<tm1Dor>) PMID:17236779 | implicated via orthology, IEA based on FGF14 (Hsa)

Disease: spinocerebellar ataxia 27A
An autosomal dominant cerebellar ataxia that is characterized by general cerebellar dysfunction manifest as gait disturbances, ataxia, tremor, dysarthria, and gaze-evoked nystagmus and has material basis in heterozygous mutation in the FGF14 gene on chromosome 13q33. Some patients have heterozygous deletions of chromosome 13q33 affecting the FGF14 and ITGBL1 genes, which may thus be considered a contiguous gene deletion syndrome.
Identifier: DOID:0050976
Synonyms: autosomal dominant cerebellar ataxia, FGF14-related; congenital nystagmus 4; congenital nystagmus 4, autosomal dominant; NYS4; SCA27A; spinocerebellar ataxia type 27
Parent terms: is a autosomal dominant cerebellar ataxia; is a congenital nystagmus
